Disease: Gait, Athetotic
Species: Homo sapiens
Database: DisGeNET, curated associations
UMLS: C0231689
Class: Finding

Associated genes (4):
- L1CAM (L1 cell adhesion molecule): score 0.30; CTD; 1 papers
- SOD1 (superoxide dismutase 1): score 0.30; CTD; 1 papers
- MSL3 (MSL complex subunit 3): score 0.30; CTD; 1 papers
- TTC19 (tetratricopeptide repeat domain 19): score 0.30; CTD; 1 papers
